# Bardet-Biedl syndrome 1 (disorder)

Organism: Homo sapiens
Source: DisGeNET, curated associations
Class: Disease or Syndrome

Associated genes (17):
- BBS1 (Bardet-Biedl syndrome 1): score 0.94; CTD, GENOMICS_ENGLAND, UNIPROT; 9 papers
- CCDC28B (coiled-coil domain containing 28B): score 0.50; CTD, GENOMICS_ENGLAND; 1 papers
- MKKS (MKKS centrosomal shuttling protein): score 0.40; GENOMICS_ENGLAND; 1 papers
- BBS9 (Bardet-Biedl syndrome 9): score 0.40; GENOMICS_ENGLAND; 0 papers
- BBS10 (Bardet-Biedl syndrome 10): score 0.40; GENOMICS_ENGLAND; 0 papers
- BBS2 (Bardet-Biedl syndrome 2): score 0.30; GENOMICS_ENGLAND; 0 papers
- BBS4 (Bardet-Biedl syndrome 4): score 0.30; GENOMICS_ENGLAND; 0 papers
- TRIM32 (tripartite motif containing 32): score 0.30; GENOMICS_ENGLAND; 1 papers
- WDPCP (WD repeat containing planar cell polarity effector): score 0.30; GENOMICS_ENGLAND; 0 papers
- MKS1 (MKS transition zone complex subunit 1): score 0.30; GENOMICS_ENGLAND; 1 papers
- BBS7 (Bardet-Biedl syndrome 7): score 0.30; GENOMICS_ENGLAND; 0 papers
- CEP290 (centrosomal protein 290): score 0.30; GENOMICS_ENGLAND; 2 papers
- ARL6 (ARF like GTPase 6): score 0.30; GENOMICS_ENGLAND; 3 papers
- TTC8 (tetratricopeptide repeat domain 8): score 0.30; GENOMICS_ENGLAND; 1 papers
- BBS5 (Bardet-Biedl syndrome 5): score 0.30; GENOMICS_ENGLAND; 0 papers
- BBS12 (Bardet-Biedl syndrome 12): score 0.30; GENOMICS_ENGLAND; 0 papers
- KIF7 (kinesin family member 7): score 0.30; UNIPROT; 1 papers

UMLS: C2936862
